Organism: Mus musculus
Source: MSigDB 2026.2.Mm, GO biological process

Members (27):
Ccnt2 Csprs Dhx9 Gtf2b Hexim1 Ifitm3 Ifitm6 Ifitm7 Larp7 Map3k1 Mdfic Mid2 Mon1b Pfn1 Rsf1 Sp100 Tarbp2 Trim11 Trim13 Trim14 Trim21 Trim27 Trim31 Trim32 Trim62
Usf1 Zfp36

Set: GOBP_VIRAL_TRANSCRIPTION
viral transcription
Exact source: GO:0019083
